ccm
Homo sapiens, Harmonizome dataset GeneRIF Biological Term Annotations

Set type: biological term
Association: gene-biological term associations from literature-supported statements describing functions of genes
Measurement: association by literature curation

Genes (8):
- CCM2 (CCM2 scaffold protein)
- HEG1 (heart development protein with EGF like domains 1)
- JUN (Jun proto-oncogene, AP-1 transcription factor subunit)
- KRIT1 (KRIT1 ankyrin repeat containing)
- PDCD10 (programmed cell death 10)
- RHOA (ras homolog family member A)
- SMURF1 (SMAD specific E3 ubiquitin protein ligase 1)
- VEGFA (vascular endothelial growth factor A)
